Organism: Homo sapiens
Source: Enrichr library PheWeb 2019
Set type: genes mapped to variants associated with a trait
Resource: http://pheweb.sph.umich.edu/

Genes (16):
AC112693.2, ADARB2, ANKH, ARL15, ATP2B2, BCAT2, DNAJC5B, LRRC38, MPP7, PDE7A, PDZD2, SORCS1, SPRY2, TCERG1L, WAC, WFIKKN2

Set: Malunion and nonunion of fracture
